Organism: Homo sapiens
Source: Rat Genome Database disease ontology annotations
Evidence codes: IAGP association of genotype and phenotype; IDA direct assay; IMP mutant phenotype; ISO sequence orthology

Genes annotated directly (53):
- CD40 (CD40 molecule): ISO PMID:15210767
- HLA-DPB1 (major histocompatibility complex, class II, DP beta 1): IAGP PMID:21569485
- IL4 (interleukin 4): ISO PMID:17898087; ISO PMID:9350645
- SLC34A1 (solute carrier family 34 member 1): ISO PMID:19193726
- CX3CL1 (C-X3-C motif chemokine ligand 1): ISO PMID:19590241
- MMP12 (matrix metallopeptidase 12): ISO PMID:21894146
- CCL17 (C-C motif chemokine ligand 17): ISO PMID:20071465
- CCL2 (C-C motif chemokine ligand 2): ISO PMID:17898087; ISO PMID:21894146 | treatment, ISO PMID:20071465
- MIF (macrophage migration inhibitory factor): ISO PMID:10780884
- CCL5 (C-C motif chemokine ligand 5): ISO PMID:17898087
- MAPK8 (mitogen-activated protein kinase 8): ISO PMID:21894146
- IL10 (interleukin 10): treatment, ISO PMID:23826305
- SPP1 (secreted phosphoprotein 1): ISO PMID:20504883
- IL18 (interleukin 18): ISO PMID:22046355
- CSF1R (colony stimulating factor 1 receptor): ameliorates, ISO PMID:21519331 | treatment, ISO PMID:19242505
- PPARA (peroxisome proliferator activated receptor alpha): ISO PMID:17888025
- FCGR3A (Fc gamma receptor IIIa): IAGP PMID:19946017
- SELP (selectin P): ISO PMID:21894146
- CD40LG (CD40 ligand): ISO PMID:15458437
- CSF1 (colony stimulating factor 1): treatment, ISO PMID:19242505
- CX3CR1 (C-X3-C motif chemokine receptor 1): ISO PMID:19590241
- CTLA4 (cytotoxic T-lymphocyte associated protein 4): IMP PMID:10712436; ISO PMID:10712436 | treatment, IDA PMID:8206086
- MAPK14 (mitogen-activated protein kinase 14): ISO PMID:21894146
- PDCD1 (programmed cell death 1): treatment, ISO PMID:21965585
- MMP14 (matrix metallopeptidase 14): ISO PMID:10878552
- AGTR1 (angiotensin II receptor type 1): ISO PMID:21282555
- NPPB (natriuretic peptide B): ISO PMID:11729234
- HLA-DRB1 (major histocompatibility complex, class II, DR beta 1): susceptibility, IAGP PMID:21569485
- PF4 (platelet factor 4): treatment, ISO PMID:7573480
- BCL2 (BCL2 apoptosis regulator): ISO PMID:12234300
- CFB (complement factor B): ISO PMID:22492944
- SLIT2 (slit guidance ligand 2): ISO PMID:15215188
- TNF (tumor necrosis factor): ISO PMID:21894146
- CD80 (CD80 molecule): ISO PMID:10712436
- CCL22 (C-C motif chemokine ligand 22): treatment, ISO PMID:12651599
- CD274 (CD274 molecule): treatment, ISO PMID:21965585
- GP6 (glycoprotein VI platelet): ISO PMID:20651232
- CCL4 (C-C motif chemokine ligand 4): ISO PMID:17898087
- BAX (BCL2 associated X, apoptosis regulator): ISO PMID:12234300
- IL17A (interleukin 17A): treatment, ISO PMID:23826305
- IL1RN (interleukin 1 receptor antagonist): ISO PMID:20071465
- XCL1 (X-C motif chemokine ligand 1): ISO PMID:9717977
- CXCL12 (C-X-C motif chemokine ligand 12): ISO PMID:17557270
- PTK2B (protein tyrosine kinase 2 beta): ISO PMID:11774117
- VCAM1 (vascular cell adhesion molecule 1): ISO PMID:23460853
- DUSP1 (dual specificity phosphatase 1): ISO PMID:8587253
- NOS2 (nitric oxide synthase 2): ISO PMID:21894146
- RAPGEF1 (Rap guanine nucleotide exchange factor 1): ISO PMID:18784646
- CLU (clusterin): ISO PMID:23791361
- IL1B (interleukin 1 beta): ISO PMID:22046355; ISO PMID:9198037
- SYK (spleen associated tyrosine kinase): ISO PMID:21894146
- AGT (angiotensinogen): ISO PMID:21282555; ISO PMID:7550093
- ITGA4 (integrin subunit alpha 4): treatment, ISO PMID:7679412; ISO PMID:9032136

Shown not to apply (1):
- FCGR3A : no association, IAGP PMID:19640933

Disease: anti-basement membrane glomerulonephritis
A Goodpasture syndrome that is characterized by damage to only kidney capillaries.
Identifier: DOID:4780
Synonyms: anti-GBM glomerulonephritis; anti-GBM nephritis; anti-glomerular basement membrane glomerulonephritis
Parent terms: is a glomerulonephritis; is a Goodpasture syndrome
